# supraspliceosomal complex

Organism: Canis lupus familiaris
Source: Gene Ontology annotations
Aspect: cellular component
Evidence codes: IEA electronic annotation

Multicomponent complex of RNA and proteins that is composed of four active spliceosomes, termed native spliceosomes, connected to each other by the pre-mRNA. The supraspliceosome is the nuclear machine where the pre-mRNA processing takes place, like the 5'-end capping, 3'-end cleavage, splicing and editing.

Genes annotated directly (2):
- UPF1 (UPF1 RNA helicase and ATPase): part of, IEA
- ADAR (adenosine deaminase RNA specific): part of, IEA

Identifier: GO:0044530
Synonyms: supraspliceosome complex
Parent terms: is a spliceosomal complex
